Gene list: FLUPENTHIXOL
Species: Homo sapiens
Database: Harmonizome dataset DGIdb Drug Targets 2026
Link: https://dgidb.org/results?searchType=drug&searchTerms=FLUPENTHIXOL
Set type: drug
Association: protein-drug associations by data aggregation and curation
Measurement: association by data aggregation

Genes (12):
- DRD5 (dopamine receptor D5)
- DRD2 (dopamine receptor D2)
- DRD1 (dopamine receptor D1)
- NFKB1 (nuclear factor kappa B subunit 1)
- DRD3 (dopamine receptor D3)
- CBX1 (chromobox 1)
- USP1 (ubiquitin specific peptidase 1)
- ATXN2 (ataxin 2)
- TP53 (tumor protein p53)
- CYP1A2 (cytochrome P450 family 1 subfamily A member 2)
- CYP2D6 (cytochrome P450 family 2 subfamily D member 6 (gene/pseudogene))
- CYP3A4 (cytochrome P450 family 3 subfamily A member 4)
